Pneumococcal Infections
Homo sapiens, Enrichr library DisGeNET

Set type: genes associated with a disease
Resource: https://www.disgenet.org

Genes (43):
MUC5AC, MBL2, CCR2, MAPK3, TBX21, CCL2, CRP, FCN2, IL27, BMAL1, SBNO1, CD99, IFNG, CCL5, IL6, CXCL5, DLD, TLR7, NFKB1, VWF, IL10, IFNA13, IL1B, CLOCK, FN1,
TLR2, IFNA1, CD14, IFNAR1, AIM2, TLR4, IRAK4, TONSL, TNF, TIRAP, IL17A, IL1A, SELPLG, LCN2, MYDGF, LTA, IL17D, PTAFR
